Organism: Mus musculus
Source: miEAA, miRPathDB GO Biological process mature

microRNAs (2):
- mmu-miR-1948-3p
- mmu-miR-568

microRNA set: regulation of astrocyte activation
